Organism: Homo sapiens
Source: Human Phenotype Ontology gene annotations

Genes with this phenotype in their diseases (2):
- FLCN (folliculin): Birt-Hogg-Dubé syndrome (ORPHA:122, occasional); Birt-Hogg-Dube syndrome 1 (OMIM:135150, 9/51)
- PRDM10 (PR/SET domain 10): Birt-Hogg-Dubé syndrome (ORPHA:122, occasional)

Phenotype: Trichodiscoma
A small benign fibrovascular tumor of the dermal part of the hair disk. Trichodiscoma is rather simple in appearance and consists of a dome-shaped fibrous tumor with a prominent vascular component that fills the papillary dermis under an atrophic epidermis. As in a normal hair disk, a hair follicle may be present at one edge of the papular lesion.
Identifier: HP:0032228
Parent terms: is a Skin appendage neoplasm
